blood vessel diameter maintenance
Canis lupus familiaris, Gene Ontology annotations

Any process that modulates the diameter of blood vessels.

Identifier: GO:0097746
Synonyms: blood vessel diameter homeostasis; regulation of blood vessel diameter
Parent terms: is a vascular process in circulatory system; is a regulation of tube diameter; part of blood circulation
Child terms with annotated genes: maintenance of blood vessel diameter homeostasis by renin-angiotensin (3); regulation of vasoconstriction (31); vasoconstriction (11); vasodilation (13)
Aspect: biological process
Evidence codes: IEA electronic annotation

Genes annotated directly: involved in, IEA (10):
A0A8I3Q141 ADCY6 ADRB2 AGTR2 GCLC GCLM ITGB1BP1 P2RY2 UTS2B UTS2R

Further genes annotated to more specific terms (51):
- A0A8I3NAA7
- ADORA2B (adenosine A2b receptor)
- ADRA1A (adrenoceptor alpha 1A)
- ADRA1B (adrenoceptor alpha 1B)
- ADRA1D (adrenoceptor alpha 1D)
- ADRA2A (adrenoceptor alpha 2A)
- ADRA2B (adrenoceptor alpha 2B)
- ADRA2C (adrenoceptor alpha 2C)
- ADRB1 (adrenoceptor beta 1)
- ADRB3 (adrenoceptor beta 3)
- AGT (angiotensinogen)
- AGTR1 (angiotensin II receptor type 1)
- AVP (arginine vasopressin)
- AVPR1A (arginine vasopressin receptor 1A)
- AVPR1B (arginine vasopressin receptor 1B)
- AVPR2 (arginine vasopressin receptor 2)
- BDKRB2 (bradykinin receptor B2)
- BMPR2 (bone morphogenetic protein receptor type 2)
- CALHM5 (calcium homeostasis modulator family member 5)
- DOCK4 (dedicator of cytokinesis 4)
- DOCK5 (dedicator of cytokinesis 5)
- DRD1 (dopamine receptor D1)
- EDN1 (endothelin 1)
- EDN2 (endothelin 2)
- EDN3 (endothelin 3)
- EDNRA (endothelin receptor type A)
- EDNRB (endothelin receptor type B)
- F2R (coagulation factor II thrombin receptor)
- F2RL1 (F2R like trypsin receptor 1)
- FBN1 (fibrillin 1)
- FGB (fibrinogen beta chain)
- FGG (fibrinogen gamma chain)
- HRH1 (histamine receptor H1)
- HRH2 (histamine receptor H2)
- HTR1A (5-hydroxytryptamine receptor 1A)
- HTR1B (5-hydroxytryptamine receptor 1B)
- HTR1D (5-hydroxytryptamine receptor 1D)
- HTR2B (5-hydroxytryptamine receptor 2B)
- HTR7 (5-hydroxytryptamine receptor 7)
- INS (insulin)
- ITGA4 (integrin subunit alpha 4)
- ITGA9 (integrin subunit alpha 9)
- KCNMA1 (potassium calcium-activated channel subfamily M alpha 1)
- KNG1 (kininogen 1)
- NOS1 (nitric oxide synthase 1)
- OXGR1 (oxoglutarate receptor 1)
- OXTR (oxytocin receptor)
- RGS2 (regulator of G protein signaling 2)
- SERPINF2 (serpin family F member 2)
- SVEP1 (sushi, von Willebrand factor type A, EGF and pentraxin domain containing 1)
- TBXA2R (thromboxane A2 receptor)
